Structure: forelimb distal phalanx
Species: Mus musculus
Database: Alliance of Genome Resources curated wild-type expression
Identifier: EMAPA:35393
Parent terms: is a forelimb phalanx; is a distal phalanx
Aspect: anatomical structure

Genes expressed here (1):
- Hoxa13 (homeobox A13): (TS27, RNA in situ) PMID:11850178
